brittle hair
Homo sapiens, Harmonizome dataset HPO Gene-Disease Associations

Fragile, easily breakable hair, i.e., with reduced tensile strength. (Human Phenotype Ontology, HP_0002299)

Link: http://compbio.charite.de/hpoweb/showterm?id=HP:0002299
Set type: phenotype
Association: gene-phenotype associations by mapping disease genes to disease phenotypes
Measurement: association by data aggregation

Genes (19):
BCS1L, CBS, DSG4, EDA, ERCC2, ERCC3, GJB6, GTF2H5, KRT81, KRT83, KRT85, KRT86, MPLKIP, PORCN, SEC23A, SKIC2, SKIC3, SPINK5, ZMPSTE24
